FAM171B
Homo sapiens, Enrichr library Enrichr Submissions TF-Gene Coocurrence

Set type: genes that most often occur with a transcription factor in gene lists submitted by users
Resource: http://amp.pharm.mssm.edu/Enrichr

Genes (299):
ABAT, ABCA1, ADAM23, ADAMTS1, ADCY1, ADGRL3, ADGRV1, AKAP12, AKT3, ALCAM, ANK1, ANK2, ANK3, ANTXR1, APOE, ARHGAP42, ARL4C, ARNT2, ATF3, ATP1B1, ATP2B4, ATP8A1, AURKB, BASP1, BCAT1,
BHLHE40, BICC1, CA2, CACNA1A, CACNA2D1, CADM1, CADPS2, CAMK2N1, CAV1, CCDC80, CCN1, CCN2, CCN3, CCND2, CD109, CDH11, CDH2, CDK14, CDKN1A, CFH, CHD6, CHEK2, CHL1, CHN1, CKB,
CLU, CNTN1, COL12A1, COL1A1, COL1A2, COL3A1, COL5A1, COL5A2, COL6A1, CPE, CXCL10, CYP1B1, CYRIA, DAB2, DCLK1, DCN, DDAH1, DDR2, DKK3, DLC1, DPYSL2, DPYSL3, DST, DTNA, DUSP1,
DUSP6, EDIL3, EDNRB, EFEMP1, EFNB2, EGR1, ENC1, ENPP2, EPHA3, EPHA4, ETV1, F2R, F3, FADS1, FAT1, FAT4, FBN1, FBXO32, FERMT2, FGFR1, FHL1, FLRT2, FLRT3, FN1, FOS,
FRAS1, FSTL1, FZD7, FZD9, GABRB3, GASK1B, GATM, GDF15, GEM, GJA1, GLUL, GNG2, GPC6, GPM6A, GPM6B, GPNMB, GUCY1A1, GUCY1B1, GULP1, HDAC9, HHAT, HMCN1, HOOK1, HOOK2, HTRA1,
ID1, ID2, IGFBP3, IGFBP4, IGFBP5, ITGAV, ITGB8, ITM2C, ITPR1, JUN, KCNMA1, KCTD12, KIF1A, KIF21A, KIF5C, KITLG, LHFPL6, LIFR, LIMCH1, LOX, LOXL2, LPAR1, LRIG1, LRRN1, LSAMP,
MAMDC2, MAP1A, MAP1B, MAP2, MATN2, MEF2C, MEIS2, MEST, MGP, MLF2, MMP16, MMP2, MTUS1, MYH10, NAV1, NAV3, NBEA, NCALD, NCAM1, NCOA3, NDRG1, NDRG4, NEGR1, NELL2, NFIA,
NFIB, NRCAM, NREP, NRP1, NRP2, NRXN1, NTRK2, OLFM1, PAM, PBX1, PCDH18, PCDH7, PCDH9, PCDHB16, PCLO, PDE5A, PDGFRA, PDK4, PDPK1, PEG10, PFN2, PGM2L1, PKIA, PKN1, PLCB1,
PLK2, PLOD2, PLPP3, PLXDC2, PLXNA2, PLXNC1, PMEPA1, PMP22, PRG2, PRICKLE2, PRKAR2B, PRNP, PRSS23, PRUNE2, PSD3, PTGS2, PTN, PTP4A3, PTPN13, PTPRD, PTPRG, PTPRZ1, PXDN, RAB6B, RCAN2,
RGS16, RGS2, RGS4, RHOBTB3, RND3, RNF150, ROBO1, ROBO2, RORA, RTN1, RUNX1T1, SCG2, SELENOP, SEMA3A, SEMA3C, SEMA5A, SERPINB8, SERPINE2, SERPINF1, SERPINI1, SERTAD4, SESN3, SGK1, SLC1A2, SLC1A3,
SLC2A13, SLC40A1, SLC4A4, SLC7A11, SLC8A1, SLIT2, SMIM29, SNAP25, SOCS2, SORBS2, SORL1, SORT1, SOX4, SOX9, SPARC, SPARCL1, SPP1, SULF1, SULF2, SYNE1, SYT1, SYT11, SYTL2, TANC2, TCF4,
TENM4, TGFB2, TGFBR3, THBS1, THY1, TIMP2, TIMP3, TMEM47, TMOD2, TNC, TNIK, TRIB2, TRIM2, TRPS1, TSPAN5, TSPAN7, TTLL7, TUBA1A, TXNIP, UCHL1, VCAN, VIM, VLDLR, ZEB2
